Gene set: VAPA
Species: Homo sapiens
Database: Enrichr library BioPlex 2017
Set type: proteins that physically interact with the named protein or belong to its complex
Resource: http://bioplex.hms.harvard.edu/

Genes (61):
ACBD5, AFTPH, AHCTF1, AKAP11, ARHGEF12, CCNB2, EIF2AK3, FAM170A, HEATR5B, JMY, LSG1, LTBR, MICAL3, MIGA2, MOSPD2, MPRIP, NACAD, NOL11, OSBP, OSBP2, OSBPL10, OSBPL11, OSBPL1A, OSBPL2, OSBPL3,
OSBPL6, OSBPL9, PCTP, PITPNM1, PITPNM2, PRKACB, PRKAR1B, PSTPIP2, PTPN12, RAB3GAP1, RAI14, RASSF1, RB1CC1, RMDN2, RMDN3, SACK1G, SCRN1, SERPINB9, STK3, STK4, SYNE2, SYNRG, TACC1, TMEM38B, TRIOBP,
TTC1, TUBA1C, USP20, USP33, VAPB, VPS13A, VPS13C, WDR44, ZDBF2, ZFPL1, ZFYVE27
